# IMP biosynthetic process

Organism: Sus scrofa
Source: Gene Ontology annotations
Aspect: biological process
Evidence codes: IBA biological aspect of ancestor; IEA electronic annotation

The chemical reactions and pathways resulting in the formation of IMP, inosine monophosphate.

Genes annotated directly (2):
- AMPD3 (adenosine monophosphate deaminase 3): involved in, IBA
- AMPD2 (adenosine monophosphate deaminase 2): involved in, IBA; IEA

Further genes annotated to more specific terms (8):
- GART (phosphoribosylglycinamide formyltransferase, phosphoribosylglycinamide synthetase, phosphoribosylaminoimidazole synthetase)
- APRT (adenine phosphoribosyltransferase)
- PPAT (phosphoribosyl pyrophosphate amidotransferase)
- HPRT1 (hypoxanthine phosphoribosyltransferase 1)
- ATIC (5-aminoimidazole-4-carboxamide ribonucleotide formyltransferase/IMP cyclohydrolase)
- PAICS (phosphoribosylaminoimidazole carboxylase and phosphoribosylaminoimidazolesuccinocarboxamide synthase)
- AMPD1 (adenosine monophosphate deaminase 1)
- ADSL (adenylosuccinate lyase)

Identifier: GO:0006188
Synonyms: IMP anabolism; IMP biosynthesis; IMP formation; IMP synthesis
Parent terms: is a purine ribonucleotide biosynthetic process; is a purine ribonucleoside monophosphate biosynthetic process; is a IMP metabolic process
Child terms with annotated genes: 'de novo' IMP biosynthetic process (5); IMP salvage (5)
